Organism: Xenopus tropicalis
Source: Alliance of Genome Resources disease annotations
Evidence codes: IEA electronic annotation

Associated genes (1):
- lrba (LPS-responsive vesicle trafficking, beach and anchor containing): implicated via orthology, IEA based on LRBA (Hsa)

Disease: common variable immunodeficiency 8
A common variable immunodeficiency that has material basis in homozygous mutation in the LRBA gene on chromosome 4q31.
Identifier: DOID:0081151
Synonyms: COMBINED IMMUNODEFICIENCY DUE TO LRBA DEFICIENCY; common variable immunodeficiency-8 (CVID8) with autoimmunity; Common Variable Immunodeficiency 8, with Autoimmunity; CVID8; LRBA DEFICIENCY; LRBA-RELATED CONDITION
Parent terms: is a autosomal recessive disease; is a common variable immunodeficiency
